# SP5 (Sp5 transcription factor)

Organism: Homo sapiens
Source: ChEA3 tissue library, colon
Content: genes co-expressed with the factor in samples of this tissue

Co-expressed genes (300):
FGF3, FGF20, GSX1, RASL11B, ADRA2C, CD8B2, STRA6, COL9A3, ALK, TBXT, NKD1, KRT74, RBP1, WNT6, EN2, APCDD1, C1GALT1C1L, PASD1, KRT23, GAD1, MYH7B, SLC1A5, CRYGN, MRPS36P5, NELL2,
NGFR, ERVMER34-1, AC087762.1, GABRA3, LIMS4, UROC1, AC090018.1, RP11-19J5.1, CST9, ANO4, SMCO2, ETV5, PRR18, BTG4, S100A3, MUCL1, CHRND, KRT83, APEX2, DKK4, CLPTM1L, PADI3, CST9LP2, SLC48A1, FGF19,
ASPSCR1, RP11-69M1.1, DUXAP2, FOXQ1, CCT5, CEP72, ETV4, SRPK2, KCNJ5, FOXL2, ISM1, RASGRF1, CHST13, BMP7, MYMK, VWA2, CPLX2, OR7E163P, IGFL1P1, IRAK1, RP11-485B17.5, DBH, SCN5A, TOP2A, CALHM3,
FAHD2B, MCM7, TRIP13, JPH3, SMIM10, PIMREG, RP11-666A20.3, SYK, PRR9, RP13-379L11.3, PSG1, ADAMTSL2, ZDHHC9, GMCL1P2, AC004967.7, KIF4A, GLI3, MAP7D2, ZC3H11B, NKD2, CNPY1, SLC7A8, INHBB, CDKN3, WFDC9,
KRT81, CST1, DAMA-236L13.19, TMEM163, TNP1, RBBP7, KLRG2, SPATA19, CEACAMP7, PRR20A, PRR20B, PRR20D, PRR20E, TOMM34, RAD21L1, PRR20C, GPX5, SMC4, FAM43B, EDAR, E2F1, IMPDH1P4, SPTB, KRT75, LRRC37A16P,
MBD3L1, UBA2, TNS4, AOPEP, ASB4, SP9, KRT5, PAQR4, PLA2G2E, CENPO, DBF4, AP1S2, PSG10P, MOSPD1, METTL9, TNFRSF19, EIF5A2, PPFIBP1, YWHAQ, SLC25A24P2, NONO, SLC6A18, RP11-118M12.2, FGF18, DDIAS,
HMMR, CLSTN2, RASL10B, PSMC2, AURKA, KRTAP3-2, UPF3B, SIGMAR1, RP13-77O11.11, CUL4B, CEP112, PRAG1, IL17RD, MRGPRE, LL0XNC01-116E7.1, ZNF704, MAGEB6, RINT1, ACTN1, KRT71, NFE2L3, CYCSP6, LHX1, PDAP1, GJA3,
LOXL4, NSMF, KIF26B, FTSJ1, HPRT1, SSX19P, HOXB8, OR7E19P, AMOT, POLA1, BMP4, KCNQ5, SLC2A3, LHFPL1, UBE2V1P10, CENPA, TARS1, ANLN, CSE1L, ABTB3, DHX33, CDC6, ZBTB33, CKAP5, HOXC5,
SHOC1, UTP14A, MAGEF1, SLC38A8, CDC25C, CKAP2, AGBL5, SPAG5, CBS, COPS3, PSG11, ADAM20P3, TMEM198, BCL2L1, C17orf100, SCML1, AC009237.17, AC009238.7, XRCC5, SPANXC, CENPI, SCRN1, AATF, SLC3A2, CCT4,
PUS7, KRT80, DEPDC7, AHCY, EGR4, RCN1, PPIA, FOXRED2, RP13-77O11.12, MRGBP, SET, AKAP14, RFC2, CCT7, VBP1, TPX2, CBX3, PRB3, BUB1, RP11-251G23.2, LRRC37A13P, EIF4H, CEACAMP8, NEMP1, HMX3,
PFN2, AFAP1L2, MSH6, MSX1, SENP3, POP7, SACK1D, PERP, PKP4, CBY2, RAE1, CHST11, MEPCE, NANOS1, PHTF2, HJURP, ATP6AP1L, HMGB3, CENPH, DHFR, SSB, GMPS, PTTG1, ABCD1, CYTH3,
EIF5A, DLX1, COPS8, FBXO36P1, FOXM1, CPSF4L, NUF2, CCNB2, NCAPH, SSC4D, RP11-73M18.2, CDK1, LAS1L, GPAA1P1, FAM169A, PPP2R2C, ZBED10P, TAF9B, THOC3, TPD52L1, MUC16, POLA2, MCM2, RIMBP2, SGO2
